Relations of Homo sapiens CHODL in curated interaction databases, through Pathway Commons

CHODL interacts with AP3S1 (BioGRID) [PMID 33961781]; ATP12A (BioGRID) [PMID 33961781]; ATP7A (BioGRID) [PMID 33961781]; BCL2L2 (IntAct/BioGRID) [PMID 32296183]; BCL2L2-PABPN1 (IntAct/BioGRID) [PMID 32296183]; BNIP2 (IntAct/BioGRID) [PMID 32296183]; C2CD2L (IntAct/BioGRID) [PMID 32296183]; CARMIL1 (BioGRID) [PMID 33961781]; CCDC51 (BioGRID) [PMID 33961781]; COL2A1 (BioGRID) [PMID 33961781]; CXCL9 (IntAct/BioGRID) [PMID 32296183]; DOLK (IntAct/BioGRID) [PMID 32296183]; EBP (IntAct/BioGRID) [PMID 32296183]; EIF2B4 (BioGRID) [PMID 33961781]; FAM118B (BioGRID) [PMID 33961781]; GPD1L (BioGRID) [PMID 33961781]; GPR50 (BioGRID) [PMID 33961781]; HELLS (BioGRID) [PMID 33961781]; IGFBP5 (IntAct/BioGRID) [PMID 32296183]; LPGAT1 (BioGRID) [PMID 33961781]; MAP3K21 (BioGRID) [PMID 33961781]; MDN1 (BioGRID) [PMID 33961781]; NINJ2 (IntAct/BioGRID) [PMID 32296183]; RAD51C (BioGRID) [PMID 33961781]; RMND1 (BioGRID) [PMID 33961781].
CHODL interacts with RRAGB (BioGRID) [PMID 33961781]; SCGB1D1 (IntAct/BioGRID) [PMID 32296183]; SGPL1 (BioGRID) [PMID 33961781]; TTK (BioGRID) [PMID 33961781]; UMPS (BioGRID) [PMID 33961781]; UQCC1 (BioGRID) [PMID 33961781]; UQCC4 (BioGRID) [PMID 33961781]; ZDHHC21 (IntAct/BioGRID) [PMID 32296183].